# EPIRIZOLE

Organism: Homo sapiens
Source: Probes & Drugs

Targets (7):
- AMPC: biochemical pActivity 4.6
- CYP1A2 (cytochrome P450 family 1 subfamily A member 2): biochemical pActivity 5.3
- FFP: biochemical pActivity 4.1
- KMT2A (lysine methyltransferase 2A): biochemical pActivity 4.9
- MEN1 (menin 1): biochemical pActivity 4.9
- PTPN11 (protein tyrosine phosphatase non-receptor type 11): biochemical pActivity 6.5
- RORC (RAR related orphan receptor C): biochemical pActivity 5.25
